# GO0005085 guanyl nucleotide exchange factor activity

Organism: Mus musculus
Source: miEAA, miRWalk GO mature

microRNAs (24):
- mmu-miR-26a-5p
- mmu-miR-124-3p
- mmu-miR-9-5p
- mmu-miR-19b-3p
- mmu-miR-340-5p
- mmu-miR-24-3p
- mmu-miR-7b-5p
- mmu-miR-541-5p
- mmu-miR-190a-5p
- mmu-miR-181a-5p
- mmu-miR-15a-5p
- mmu-miR-425-5p
- mmu-miR-136-5p
- mmu-let-7b-5p
- mmu-miR-362-5p
- mmu-miR-17-5p
- mmu-miR-223-3p
- mmu-miR-758-3p
- mmu-miR-30e-5p
- mmu-miR-324-3p
- mmu-miR-149-5p
- mmu-miR-34b-5p
- mmu-miR-297a-5p
- mmu-miR-301b-3p
